Organism: Macaca mulatta
Source: Gene Ontology annotations
Aspect: biological process
Evidence codes: IBA biological aspect of ancestor; IEA electronic annotation

Genes annotated directly (1):
- FASTKD5 (FAST kinase domains 5): involved in, IBA; IEA

Genes annotated directly: involved in, IBA (5):
FASTKD3 FASTKD1 FASTKD4 FASTKD2 FASTK

Further genes annotated to more specific terms (21):
ANGEL1, ANGEL2, CDK5RAP1, ELAC2, GTPBP3, HSD17B10, LRPPRC, MTO1, MTPAP, PNPT1, PRORP, RPUSD4, SLIRP, SUPV3L1, TRIT1, TRMT10C, TRMT5, TRMT61B, TRMU, TRNT1, TRUB2

GO term: mitochondrial RNA processing
The conversion of a primary RNA molecule transcribed from a mitochondrial genome into one or more mature RNA molecules; occurs in the mitochondrion.
Identifier: GO:0000963
Parent terms: is a RNA processing; is a mitochondrial gene expression; part of mitochondrial RNA metabolic process
Child terms with annotated genes: mitochondrial RNA 5'-end processing (4); mitochondrial RNA 3'-end processing (9); mitochondrial mRNA processing (2); mitochondrial tRNA processing (14); mitochondrial mRNA polyadenylation (4); mitochondrial polycistronic RNA processing (1)
